PMC8438179-DataSheet2.xlsx-TSA Down NeuroCoV Vs IIH monoMe-Unnamed 1
Homo sapiens, Enrichr library Rummagene signatures

Study: PMC8438179
Set type: gene sets mined from supplementary tables of open-access papers
Resource: https://rummagene.com/

Labelled down (67):
S100A10, GLRX, UCHL3, HBB, EMP3, RGS2, SULT1A3, S100A8, CREG1, GNAI2, IER5, HSPA1A, SUMO3, IRAK1, NRIP1, RAB11FIP1, SH3GLB2, IFITM3, HSDL2, IFITM2, VCAN, ALOX5, STAT6, HNMT, SRSF8,
TMPO, TCF12, PLA2G15, NCF2, IL2RG, GCA, SULT1A2, HEBP1, STAB1, PARVB, GSTO1, CTSW, GAS6, SRGN, DCTD, PADI2, NME4, ZFP36, VAT1, STK38, DPYD, CSRP1, SULT1A4, C1QA, PRKACA,
QKI, ALOX5AP, CALM1, GSN, STAG2, ANP32B, CCND1, MGST3, RAB13, SRSF5, SAT1, ZFP36L2, DEAF1, SULT1A1, NAGK, JUNB, HBD
